Organism: Dictyostelium discoideum
Source: Gene Ontology annotations
Aspect: biological process
Evidence codes: IBA biological aspect of ancestor; IMP mutant phenotype

Genes annotated directly (3):
- DDB_G0293712 (longin domain-containing protein): involved in, IBA
- sir2A (NAD(+)-dependent deacetylase, silent information regulator protein family protein): acts upstream of or within, IMP PMID:29872023
- ykt6 (longin domain-containing protein): involved in, IBA

GO term: autophagosome-lysosome fusion
The process in which autophagosomes, double-membraned vesicles containing cytoplasmic material, fuse with a vacuole (yeast) or lysosome (e.g. mammals and insects). In the case of yeast, inner membrane-bounded structures (autophagic bodies) appear in the vacuole. Fusion provides an acidic environment and digestive function to the interior of the autophagosome.
Identifier: GO:0061909
Synonyms: autophagosome-vacuole fusion
Parent terms: is a vesicle fusion; part of macroautophagy
